Set: GOBP_REGULATION_OF_PROTEIN_UBIQUITINATION
Species: Homo sapiens
Database: MSigDB 2026.2.Hs, GO biological process
Description: regulation of protein ubiquitination
Exact source: GO:0031396

Members (170):
ABL1 ADGRB1 AKT1 AMER1 ANGPT1 ARRDC3 ARRDC4 AXIN1 BAG2 BAG5 BCL10 BEX1 BEX2 BEX3 BEX4 BIRC2 BIRC3 BIRC7 BIRC8 BMI1 CAMLG CAV1 CDC14B CDC20 CDK1
CDK5RAP3 CENPS CENPX CEP63 CEP78 CHP1 COMMD1 CRY1 CTNNB1 CUL3 DAXX DCUN1D1 DDX3X DERL1 DNAJA1 DNAJA3 DNAJB2 DTX3L FAM107A FANCI FANCM FBXO33 FBXO4 FBXO5 FBXW7
FOXF2 FZR1 GABARAP GNL3L GPS2 GSK3A GSK3B GTPBP4 HAMP HDAC3 HDAC8 HSP90AA1 HSP90AB1 HSP90AB3P HSPA1A HSPA1B HSPA5 HSPBP1 HUWE1 INAVA IP6K2 ISG15 IVNS1ABP KCTD10 KDM1A
KLHL40 LAPTM5 LRRK2 MAD2L1 MAD2L2 MAGEA2 MAGEA2B MAGEC2 MALT1 MAPK9 MARCHF6-DT MARCHF7 MINAR1 MIR101-1 MIR138-1 MTA1 MTBP MYCBP2 N4BP1 NDFIP1 NDFIP2 NOD2 NSMCE3 NXN OGT
PARK7 PARP10 PAXIP1 PDCD6 PEF1 PER2 PHF23 PINK1 PINX1 PLAA PPIA PRICKLE1 PRKCE PRKCG PRKN PRMT3 PSMD10 PTPN22 PTTG1IP RASSF1 RBX1 RIPK2 RPS2 RPS3 SASH1
SENP2 SEPTIN4 SH3RF2 SIAH2 SIRT7 SPHK1 SPOPL SPRTN SPRY2 SPSB4 SQSTM1 STK33 STUB1 SVBP TAF1 TBC1D7 TCF25 TGFBR1 TNFAIP3 TRAF6 TRIB3 TRIM44 TSPO TSPYL5 TTC36
U2AF2 UBB UBE2C UBE2D1 UBE2L3 UBE2N UBE2S UBE2V1 UBE2V2 UBE3A UBQLN1 UBXN1 UFL1 USP4 USP44 VPS28 WASHC1 WFS1 WNK1 XIAP
